# PLEKHA4 human tf ARCHS4 coexpression

Organism: Homo sapiens
Source: Enrichr library ARCHS4 TFs Coexp
Set type: genes whose expression correlates most with the named gene across public RNA-seq samples
Resource: http://amp.pharm.mssm.edu/archs4

Genes (299):
MIF, CAVIN3, SH3PXD2A, PCDHGA12, RP11-20I23.3, RABAC1, COL16A1, ST3GAL4, UCN2, SLC12A4, TMBIM1, TP53TG3C, GBP1P1, SERF2, PIN1, AC104532.2, C1QTNF5, GALNT2, TPM3P1, HCFC1R1, HSPB2-C11orf52, OSGIN1, SH3PXD2B, SIL1, RHBDF1,
CIAPIN1, PLSCR1, VWA1, MT1A, PHPT1, C19orf53, MED15, BCAR1, RP11-434D2.9, RP11-302M6.4, PPIB, GNG12, MRC2, MT1L, CBR3, MATN2, C1QTNF1, PCOLCE, VAMP5, MMP14, BIRC7, TNS2, SNX8, FKBP10, CRLF1,
DENND2B, PKD1P1, DAPK3, C1S, IFIH1, CEMIP, ADAMTS7, RP11-561C5.4, COL14A1, LZTS2, ECM1, SEMA3B, PCTP, H6PD, FIS1, PEX14, ATP5MJ, NAB2, HR, AIFM2, SLC24A5, SPTSSA, MRPL52, JSRP1, MOCOS,
KGD4, COX6B1, EEF1E1P1, SELENON, ABCC11, COL18A1, PLOD1, C10orf90, MMP2, RAB32, COL6A2, HS1BP3, ST6GALNAC2, RPL23AP82, RP11-220D10.1, F8A3, NNMT, ITGA7, MRGPRF, ATP6V0D1, MRPL36, TRIP6, H2AJ, CHPF, MARVELD1,
SLC45A2, GRIK3, RHOC, EVC, RRAS, FAM20C, AUP1, ABCB5, RPS15AP6, VASN, DMPK, TFPT, IGSF11, CNOT12, SSC5D, GEM, S100A1, KIRREL1, VEGFA, SPARC, TSPAN9, CYGB, GFRA3, S100A13, TRIP4,
NME2, APOD, EFEMP2, DHH, SLC16A4, NDST1, SCARF2, TYRP1, NAGLU, EHD2, LZTS1, KANK2, EXOSC3, WWTR1, POLD4, SHC4, KDELR1, PLOD3, LTBP4, RAB7A, NDUFS7, PHLDA3, IFIT1, SMTN, WIPI1,
MT2A, FOXD3, ATP5PO, GSS, CDH19, ZFAND3, DAG1, OSTM1, PLXNB3, SNED1, MAP1LC3A, SYDE1, PDGFRB, CD151, CD63, CHI3L1, DAD1, LTBP3, B3GAT3, ATP5ME, RCN3, C11orf24, ALX1, SORBS3, NUCB1,
GPC1, MPZ, AKT1S1, CRTAP, ABL1, CHLSN, CIC, MICOS13, LSM7, FAM167B, SOX10, PIK3R2, MEDAG, HMG20B, IFI35, IGFBP5, QPRT, PHLDA2, IFI27, TMEM187, MAP3K6, PML, BLVRA, FBLN2, ISG15,
ETFB, CTSF, S100B, NFATC4, RAB13, CTHRC1, TBC1D16, TECR, SERPINH1, NDUFB4P1, RPL7P59, SPSB1, PEBP1, SNAPC2, IGFBP6, LGI4, MICALL2, MXRA8, COPE, SERPING1, ATP6V1E1, RTKN, NFE2L1, EGFL8, TIMP2,
ABCA8, IGFBP4, LRP1, EMILIN1, AEBP1, TMPRSS5, SRPX, ARHGEF40, OTUB1, PMP22, MELTF, NID1, MEGF8, CHCHD6, PDLIM4, FAM174C, PFDN2, PRX, ISLR, DMAC1, CLIC4, MRPL12, RP11-474G23.1, RPL36, BGN,
ZCCHC24, CYTH3, TSPO, FAM234A, MFGE8, ERF, MIA, ZNF771, NFIC, CYSLTR2, MYL9, HSD17B10, ATP6V1F, TPM3, PPT2-EGFL8, BIN3, CADM4, C1R, ANGPTL2, TYR, COL6A1, IFITM3, CTNNA1, LAMB2, TMED9,
STEAP1B, THBS2, NUPR1, LAMB1, FKBP9, LGALS3, PLBD2, CD81, JOSD2, LAMTOR1, ATP6AP1, ENTHD1, PROS1, NDUFB2, EPDR1, RAB11B, CD276, VAT1, SDC3, AVPI1, ZNF706, RARRES2, DHRS4, VIM
